Organism: Homo sapiens
Source: Probes & Drugs

Targets (4):
- SLC6A2 (solute carrier family 6 member 2): cellular pActivity 5.39
- SLC6A3 (solute carrier family 6 member 3): cellular pActivity 5.0
- CHRNB4 (cholinergic receptor nicotinic beta 4 subunit): cellular pActivity 7.28
- CHRNA3 (cholinergic receptor nicotinic alpha 3 subunit): cellular pActivity 7.28

Compound: PD180067
